Phenotype: circadian rhythm
Species: Danio rerio
Database: ZFIN single-gene phenotypes, by affected structure or process
Description: Any biological process in an organism that recurs with a regularity of approximately 24 hours.
Identifier: GO:0007623
Synonyms: circadian process
Parent terms: is a rhythmic process
Child terms with annotated genes: circadian regulation of gene expression (5); circadian behavior (23)
Aspect: biological process

Genes whose perturbation gives this phenotype (3):
- xpr1b (xenotropic and polytropic retrovirus receptor 1b): (process quality) xpr1b<st87/st87>; g1Tg ZDB-PUB-190830-4
- impdh2 (inosine monophosphate dehydrogenase 2): (disrupted) AB + MO1-impdh2 ZDB-PUB-150226-2
- per1b (period circadian clock 1b): (rhythm quality) per1b<sus001Tg/sus001Tg> ZDB-PUB-150213-3

Further genes annotated to more specific terms (27):
aanat2, exorh, npy, scn1lab, hcrtr2, bhlhe40, kcnh4a, nr3c2, per2, atp7a, pitpnc1a, bsx, pycr1a, pigq, camk1gb, katnal2, per3, stxbp1a, dbh, ints1, nmur3, otx5, nr1d1, lepa, clocka,
nr3c1, lpar3
